signal transduction involved in filamentous growth
Aspergillus nidulans FGSC A4, Gene Ontology annotations

Relaying of environmental signals promoting filamentous growth.

Identifier: GO:0001402
Parent terms: is a signal transduction; part of filamentous growth
Aspect: biological process
Evidence codes: IBA biological aspect of ancestor; IEA electronic annotation

Genes annotated directly (2):
- ANIA_07041 (protein msbA): involved in, IBA
- ste20: involved in, IEA
